GO term: histone H3R2 demethylase activity
Species: Macaca mulatta
Database: Gene Ontology annotations
Description: Catalysis of the removal of the methyl group from a modified arginine residue at position 2 of the histone H3 protein. This is a dioxygenase reaction that is dependent on Fe(II) and 2-oxoglutarate.
Identifier: GO:0033746
Synonyms: histone demethylase activity (H3-R2 specific); histone H3-methyl-arginine-2 demethylase activity; histone H3-R2 demethylase activity; histone H3R2me demethylase activity
Parent terms: is a 2-oxoglutarate-dependent dioxygenase activity; is a histone H3 demethylase activity
Aspect: molecular function
Evidence codes: IEA electronic annotation

Genes annotated directly (1):
- JMJD6 (jumonji domain containing 6, arginine demethylase and lysine hydroxylase): enables, IEA
